# PD004480

Organism: Homo sapiens
Source: Probes & Drugs

Targets (6):
- KIT (KIT proto-oncogene, receptor tyrosine kinase): biochemical pActivity 6.79
- KDR (kinase insert domain receptor): biochemical pActivity 7.98
- MAPK10 (mitogen-activated protein kinase 10): biochemical pActivity 6.1
- LCK (LCK proto-oncogene, Src family tyrosine kinase): biochemical pActivity 6.91
- MAPK9 (mitogen-activated protein kinase 9): biochemical pActivity 6.2
- MAPK14 (mitogen-activated protein kinase 14): biochemical pActivity 8.84
